Organism: Homo sapiens
Source: Orphanet rare diseases and associated genes

Associated genes (1):
- GHR (growth hormone receptor): disease-causing germline mutation(s), PMID:18406284 PMID:24664892

Disease: Laron syndrome
Laron syndrome is a congenital disorder characterized by marked short stature associated with normal or high serum growth hormone (GH) and low serum insulin-like growth factor-1 (IGF-I) levels which fail to rise after exogenous GH administration.
Identifier: ORPHA:633
Parent terms: is a Growth hormone insensitivity syndrome
